# Bruck Syndrome 1

Organism: Homo sapiens
Source: Rat Genome Database disease ontology annotations
Evidence codes: EXP inferred from experiment; IAGP association of genotype and phenotype

Genes annotated directly (1):
- FKBP10 (FKBP prolyl isomerase 10): EXP from CTD; IAGP from ClinVar; IAGP from OMIM; 6 more

Identifier: DOID:9007227
Synonyms: arthrogryposis-like disorder; BRKS1; Kuskokwim disease
Parent terms: is a Bruck syndrome
